iModulon: Polyketide Synthase Complex iModulon
Species: Mycobacterium tuberculosis H37Rv
Database: iModulonDB, dataset modulome
Function: KEGG Map related to the synthesis of type II polyketide backbone 
Category: Fatty Acid/Cholesterol
Overlap with the known regulon: precision 33%, recall 100%
Method: independent component analysis of an RNA expression compendium
Expression variance explained: 0.37%

Member genes:
- ppsB (Rv2932): phthiocerol synthesis polyketide synthase type I PpsB [Secondary metabolites biosynthesis, transport, and catabolism]
- ppsC (Rv2933): phthiocerol synthesis polyketide synthase type I PpsC [Energy production and conversion]
